Organism: Xenopus tropicalis
Source: Gene Ontology annotations
Aspect: molecular function
Evidence codes: IBA biological aspect of ancestor; IEA electronic annotation

Genes annotated directly (3):
- apbb1 (amyloid beta (A4) precursor protein-binding, family B, member 1 (Fe65)): enables, IEA; IBA
- apbb2 (amyloid beta precursor protein binding family B member 2): enables, IEA; IBA
- apbb3 (amyloid beta (A4) precursor protein-binding, family B, member 3): enables, IEA; IBA

Genes annotated directly: enables, IBA (8):
col25a1.2 itgb2 col19a1 apba1 apba3 apba2 msr1 itm2b

GO term: amyloid-beta binding
Binding to an amyloid-beta peptide/protein.
Identifier: GO:0001540
Synonyms: beta-amyloid binding
Parent terms: is a peptide binding
